Disease: Culler-Jones syndrome
Species: Danio rerio
Database: Alliance of Genome Resources disease annotations
Description: A syndrome that is characterized by hypopituitarism (mainly growth hormone deficiency), and/or postaxial polydactyly and has material basis in autosomal dominant heterozygous mutation in the GLI2 gene on chromosome 2q14. Midline facial defects and developmental delay can also be seen. The condition shows incomplete penetrance and high variable expressivity.
Identifier: DOID:0080328
Synonyms: CJS; Pallister-Hall syndrome 2; PHS2; POSTAXIAL POLYDACTYLY-ANTERIOR PITUITARY ANOMALIES-FACIAL DYSMORPHISM SYNDROME
Parent terms: is a autosomal dominant disease; is a polydactyly; is a Pallister-Hall syndrome; is a hypopituitarism
Evidence codes: IEA electronic annotation

Associated genes (2):
- gli2a (GLI family zinc finger 2a): implicated via orthology, IEA based on GLI2 (Hsa)
- gli2b (GLI family zinc finger 2b): implicated via orthology, IEA based on GLI2 (Hsa)
